# MCF7 vs TAMR Upregulated after ATF2

Organism: Homo sapiens
Source: Enrichr library Enrichr Users Contributed Lists 2020
Set type: gene lists contributed by users
Resource: https://maayanlab.cloud/Enrichr

Genes (305):
YTHDC1, ROCK1, TAGLN2, OSBPL11, WASL, IQUB, ST13P4, CXADR, STAU1, NAA50, BCAR3, MEIS1, NAA20, SLITRK6, ENPP1, PICK1, KPNA6, UGT2B4, CNNM3, SIGLEC24P, SNX16, CLASP2, KDM5B, PKD2, LGR4,
ZNF286B, NCOR1, IFT88, ASPH, DGAT1, SNRNP35, CAPN8, LACC1, FBXO22, CXCL12, MPZL1, CAPZB, OLFML3, PAPOLA, ZNF274, HGD, TMEM14A, MAN2B2, MAFB, LAMTOR2, MAX, RBPJ, ADAT3, SPRY4, CLSTN1,
CTSO, AGPAT3, GPRC5C, FAS, PNRC1, PHIP, CHKB, CPEB4, MEF2A, SCGB2A2, NCOA3, LETM1, NOX4, IGF1R, GM2A, NEK6, ZC3H11B, DTX2, YWHAH, ZC3H11A, KCNS3, CXXC4, HS6ST2, PARM1, CDC42,
PLCL2, GAS2L2, BTD, TMEM183A, PLD1, FGB, PRCC, SERF1A, LAMA3, PTEN, BTBD3, SGK1, NAT2, GALNT1, SLC15A4, CBX2, NAT1, TMF1, PPP1R2P1, AKAP11, CTNNB1, ASB13, TNPO1, FAM89A, ZNF286A,
SEC16A, PRRC2C, KIF3B, ZRANB2, PRKAG2, CLIC1, MFHAS1, ATP2B1, BFSP2, NOTCH2, UGT2B11, RAET1E, GREB1, SH3RF1, ST13, YES1, RHOT2, TSPAN1, FAM43A, PDE12, UGT2B10, UBE2G1, EIF2B4, TUSC3, SLC41A1,
UBE2E3, ISM1, CDC14B, SOX21, TUBA3C, GGA2, HBP1, FHDC1, AKIRIN1, IL17RA, SIRT7, MAFF, ROCK2, CAB39L, TBCC, CHSY3, DEFB1, FOXJ3, ABCC5, RHOBTB1, MCTP1, FBXW7, DSP, CCNG1, EED,
TINF2, EIF3B, GRINA, SIGLECL1, PGAM5, C1GALT1, TMEM183BP, COPS2, DGKE, MEIS2, ZNF654, DHRS9, INTS8, MYO10, KLF4, RYK, GNPTG, SCGB2A1, FADS2, EIF4A2, SUZ12, ANTXR2, GBX2, AKIRIN2, FEM1B,
TRAF5, FOXQ1, RAET1G, MARS2, CSNK2A3, SLC39A6, HNMT, RSF1, SEC14L1, HIPK2, HIF1A, SYTL2, BLVRA, ICMT, UGT2B17, SERF1B, PPP1R2B, TMEM185A, SGMS1, TFPI2, RAP2C, CANT1, CAP1, TM9SF3, RAC3,
KLHL8, CCDC88C, PPA2, ATP6V1C2, MECR, KIAA0319L, TSPYL6, KLHDC8B, TRPS1, KIAA0232, RUSC1, PERP, CNNM4, KPNA3, ABCG1, GOLM1, TMX1, BAZ1A, IER3, UBR1, TUBA3D, PPCS, YTHDF3, ZFYVE1, SMPD1,
UCN2, TLE3, ADD3, VPS37B, TMSB4X, UGT2B7, RNF148, TAX1BP1, RAET1L, B3GALNT2, HOXC4, ST3GAL6, CDC14C, LRRFIP2, PICALM, DPY19L1, HPCAL1, ALDH3A1, DAB2IP, SSBP3, DOCK9, SS18, TMTC2, PCYOX1, NUFIP2,
PPP1R2, GTF2A1, AMD1, POLR3G, UBQLN2, TPST2, PIP, SLC22A23, UGT2B28, CALM2, WDR24, PIP4K2A, CDK8, KCTD6, ATL2, CSNK2A1, NCALD, YPEL5, TGFBR3, SEPTIN9, PDLIM3, RANBP6, NAPG, TMEM50A, SDC2,
SIGLEC1, CXCL17, NTS, CNKSR3, DIP2A, RALGAPA1, LONP2, APLP2, ZNF281, GRIP1, SPSB1, PANK2, ST13P5, UGT2B15, DUSP5, NOP56, SLC6A6, PON3, TWSG1, ATP2C1, TNRC6A, PUS10, TSPYL1, SRPK2, NAA16,
MET, STAMBPL1, ZNF143, ELMO2, FOXP1
